# GO0033133 positive regulation of glucokinase activity

Organism: Mus musculus
Source: miEAA, miRWalk GO mature

microRNAs (2):
mmu-miR-324-3p, mmu-miR-425-5p
